Disease: optic nerve disease
Species: Mus musculus
Database: Alliance of Genome Resources disease annotations
Description: A cranial nerve disease that is located in the optic nerve.
Identifier: DOID:1891
Synonyms: cranial nerve II diseases; cranial nerve II disorder; disorder of the second nerve; Neural Optical Lesion; neural-optical lesions; Optic Disk Disorder
Parent terms: is a eye disease; is a cranial nerve disease
Child terms with annotated genes: bilateral optic nerve hypoplasia (1); anterior ischemic optic neuropathy (10); optic neuritis (41); low tension glaucoma (17); optic disk drusen (3); optic nerve neoplasm (1); optic atrophy (82)
Evidence codes: IEA electronic annotation

Associated genes (54):
- Pawr (pro-apoptotic WT1 regulator): marker via orthology, IEA based on Pawr (Rno)
- Jun (Jun proto-oncogene, AP-1 transcription factor subunit): marker via orthology, IEA based on Jun (Rno)
- Nbas (neuroblastoma amplified sequence): implicated via orthology, IEA based on NBAS (Hsa)
- Amigo3 (adhesion molecule with Ig like domain 3): marker via orthology, IEA based on Amigo3 (Rno)
- Ntrk2 (neurotrophic tyrosine kinase, receptor, type 2): implicated via orthology, IEA based on Ntrk2 (Rno)
- Edn1 (endothelin 1): marker via orthology, IEA based on Edn1 (Rno) | implicated via orthology, IEA based on EDN1 (Hsa)
- Bax (BCL2-associated X protein): marker via orthology, IEA based on Bax (Rno)
- Pdgfb (platelet derived growth factor subunit B): marker via orthology, IEA based on Pdgfb (Rno)
- Plau (plasminogen activator, urokinase): marker via orthology, IEA based on Plau (Rno)
- Fgf2 (fibroblast growth factor 2): implicated via orthology, IEA based on FGF2 (Hsa)
- Adnp (activity-dependent neuroprotective protein): implicated via orthology, IEA based on Adnp (Rno)
- Gdnf (glial cell line derived neurotrophic factor): marker via orthology, IEA based on Gdnf (Rno)
- Adcy10 (adenylate cyclase 10): marker via orthology, IEA based on Adcy10 (Rno)
- Ep300 (E1A binding protein p300): implicated via orthology, IEA based on EP300 (Hsa) | marker via orthology, IEA based on Ep300 (Rno)
- Nefm (neurofilament, medium polypeptide): marker via orthology, IEA based on Nefm (Rno)
- Pik3cd (phosphatidylinositol-4,5-bisphosphate 3-kinase catalytic subunit delta): implicated via orthology, IEA based on PIK3CD (Hsa)
- Aqp9 (aquaporin 9): marker via orthology, IEA based on Aqp9 (Rno)
- Pecam1 (platelet/endothelial cell adhesion molecule 1): marker via orthology, IEA based on Pecam1 (Rno)
- Neo1 (neogenin): marker via orthology, IEA based on Neo1 (Rno)
- Snw1 (SNW domain containing 1): marker via orthology, IEA based on Snw1 (Rno)
- Aqp4 (aquaporin 4): marker via orthology, IEA based on Aqp4 (Rno)
- Bcl2 (B cell leukemia/lymphoma 2): marker via orthology, IEA based on Bcl2 (Rno)
- Igf1r (insulin-like growth factor I receptor): implicated via orthology, IEA based on Igf1r (Rno)
- Kcnj10 (potassium inwardly-rectifying channel, subfamily J, member 10): marker via orthology, IEA based on Kcnj10 (Rno)
- Ngf (nerve growth factor): marker via orthology, IEA based on Ngf (Rno)
- Ntrk1 (neurotrophic tyrosine kinase, receptor, type 1): implicated via orthology, IEA based on Ntrk1 (Rno)
- Csf3 (colony stimulating factor 3 (granulocyte)): implicated via orthology, IEA based on CSF3 (Hsa)
- Knstrn (kinetochore-localized astrin/SPAG5 binding): implicated via orthology, IEA based on KNSTRN (Hsa)
- Fto (FTO alpha-ketoglutarate dependent dioxygenase): marker via orthology, IEA based on Fto (Rno)
- Ptpn5 (protein tyrosine phosphatase, non-receptor type 5): marker via orthology, IEA based on Ptpn5 (Rno)
- Gfra2 (glial cell line derived neurotrophic factor family receptor alpha 2): marker via orthology, IEA based on Gfra2 (Rno)
- Ednrb (endothelin receptor type B): marker via orthology, IEA based on Ednrb (Rno)
- Ednra (endothelin receptor type A): marker via orthology, IEA based on Ednra (Rno)
- Ctsb (cathepsin B): marker via orthology, IEA based on Ctsb (Rno)
- Clu (clusterin): marker via orthology, IEA based on Clu (Rno)
- Nampt (nicotinamide phosphoribosyltransferase): implicated via orthology, IEA based on Nampt (Rno)
- Ngfr (nerve growth factor receptor (TNFR superfamily, member 16)): implicated via orthology, IEA based on Ngfr (Rno)
- Gfra1 (glial cell line derived neurotrophic factor family receptor alpha 1): marker via orthology, IEA based on Gfra1 (Rno)
- Myrf (myelin regulatory factor): marker via orthology, IEA based on Myrf (Rno)
- Rhoa (ras homolog family member A): marker via orthology, IEA based on Rhoa (Rno)
- Aco2 (aconitase 2, mitochondrial): implicated via orthology, IEA based on ACO1 (Sce)
- Ybx3 (Y box protein 3): marker via orthology, IEA based on Ybx3 (Rno)
- Tnfrsf1a (tumor necrosis factor receptor superfamily, member 1a): marker via orthology, IEA based on Tnfrsf1a (Rno)
- Tlr2 (toll-like receptor 2): implicated via orthology, IEA based on Tlr2 (Rno)
- Hgf (hepatocyte growth factor): implicated via orthology, IEA based on HGF (Hsa)
- Bdnf (brain derived neurotrophic factor): implicated via orthology, IEA based on BDNF (Hsa) | marker via orthology, IEA based on Bdnf (Rno)
- Pax6 (paired box 6): marker via orthology, IEA based on Pax6 (Rno)
- Cdk2 (cyclin dependent kinase 2): marker via orthology, IEA based on Cdk2 (Rno)
- Csf1r (colony stimulating factor 1 receptor): marker via orthology, IEA based on Csf1r (Rno)
- Tradd (TNFRSF1A-associated via death domain): marker via orthology, IEA based on Tradd (Rno)
- Ager (advanced glycosylation end product-specific receptor): marker via orthology, IEA based on AGER (Hsa)
- Atf2 (activating transcription factor 2): marker via orthology, IEA based on Atf2 (Rno)
- C3 (complement component 3): marker via orthology, IEA based on C3 (Rno)
- Cfl1 (cofilin 1, non-muscle): implicated via orthology, IEA based on Cfl1 (Rno)

Further genes annotated to more specific terms (142):
- Mcat (malonyl CoA:ACP acyltransferase (mitochondrial))
- Vegfa (vascular endothelial growth factor A)
- Prpsap2 (phosphoribosyl pyrophosphate synthetase-associated protein 2)
- Prps1l3 (phosphoribosyl pyrophosphate synthetase 1-like 3)
- Il21 (interleukin 21)
- H2-Ab1 (histocompatibility 2, class II antigen A, beta 1)
- Mars2 (methionine-tRNA synthetase 2 (mitochondrial))
- Nf1 (neurofibromin 1)
- Wdr19 (WD repeat domain 19)
- mt-Nd1 (NADH dehydrogenase 1, mitochondrial)
- Gstm2 (glutathione S-transferase, mu 2)
- Afg3l2 (AFG3-like AAA ATPase 2)
- Nefl (neurofilament, light polypeptide)
- Parl (presenilin associated, rhomboid-like)
- Serpinf1 (serine (or cysteine) peptidase inhibitor, clade F, member 1)
- Yme1l1 (YME1-like 1 (S. cerevisiae))
- Sdha (succinate dehydrogenase complex, subunit A, flavoprotein (Fp))
- Ace (angiotensin I converting enzyme)
- Adrb1 (adrenergic receptor, beta 1)
- mt-Nd3 (NADH dehydrogenase 3, mitochondrial)
- Mthfr (methylenetetrahydrofolate reductase)
- Itgb3 (integrin beta 3)
- Igf1 (insulin-like growth factor 1)
- Slc1a1 (solute carrier family 1 (neuronal/epithelial high affinity glutamate transporter, system Xag), member 1)
- Gstm1 (glutathione S-transferase, mu 1)
- Tbc1d20 (TBC1 domain family, member 20)
- Tmem218 (transmembrane protein 218)
- Cat (catalase)
- Chia1 (chitinase, acidic 1)
- mt-Nd2 (NADH dehydrogenase 2, mitochondrial)
- Snf8 (SNF8, ESCRT-II complex subunit, homolog (S. cerevisiae))
- Prps1l1 (phosphoribosyl pyrophosphate synthetase 1-like 1)
- Tbk1 (TANK-binding kinase 1)
- Sod2 (superoxide dismutase 2, mitochondrial)
- Gstt1 (glutathione S-transferase, theta 1)
- Prickle3 (prickle planar cell polarity protein 3)
- Optn (optineurin)
- Ephx1 (epoxide hydrolase 1, microsomal)
- Epo (erythropoietin)
- Tlr4 (toll-like receptor 4)
- Sdccag8 (serologically defined colon cancer antigen 8)
- Rab18 (RAB18, member RAS oncogene family)
- Nefh (neurofilament, heavy polypeptide)
- Prps1 (phosphoribosyl pyrophosphate synthetase 1)
- Rab3gap2 (RAB3 GTPase activating protein subunit 2)
- Klc2 (kinesin light chain 2)
- Sod1 (superoxide dismutase 1, soluble)
- H2-Eb2 (histocompatibility 2, class II antigen E beta2)
- Sec31b (SEC31 homolog B, COPII coat complex component)
- Hif1a (hypoxia inducible factor 1, alpha subunit)
- Nphp4 (nephronophthisis 4 (juvenile) homolog (human))
- Wfs1 (wolframin ER transmembrane glycoprotein)
- Kdr (kinase insert domain protein receptor)
- Timm13 (translocase of inner mitochondrial membrane 13)
- Afg3l1 (AFG3-like AAA ATPase 1)
- Antxr1 (anthrax toxin receptor 1)
- Sec31a (SEC31 homolog A, COPII coat complex component)
- H2-Eb1 (histocompatibility 2, class II antigen E beta)
- Nkx6-2 (NK6 homeobox 2)
- Ssbp1 (single-stranded DNA binding protein 1)
- Mief1 (mitochondrial elongation factor 1)
- Il6 (interleukin 6)
- Flt1 (FMS-like tyrosine kinase 1)
- Trp53 (transformation related protein 53)
- Prpsap1 (phosphoribosyl pyrophosphate synthetase-associated protein 1)
- Mtpap (mitochondrial poly(A) polymerase)
- Chil4 (chitinase-like 4)
- Ccl2 (C-C motif chemokine ligand 2)
- Fdxr (ferredoxin reductase)
- Polg2 (polymerase (DNA directed), gamma 2, accessory subunit)
- Cep290 (centrosomal protein 290)
- Crp (C-reactive protein, pentraxin-related)
- Gp1ba (glycoprotein 1b, alpha polypeptide)
- Nphp1 (nephronophthisis 1 (juvenile) homolog (human))
- Ankfy1 (ankyrin repeat and FYVE domain containing 1)
- Gm7324 (predicted gene 7324)
- Opa1 (OPA1, mitochondrial dynamin like GTPase)
- Fdx2 (ferredoxin 2)
- Mog (myelin oligodendrocyte glycoprotein)
- mt-Nd4 (NADH dehydrogenase 4, mitochondrial)
- Mir210 (microRNA 210)
- Efemp1 (epidermal growth factor-containing fibulin-like extracellular matrix protein 1)
- Vamp1 (vesicle-associated membrane protein 1)
- Slc44a1 (solute carrier family 44, member 1)
- Rpgrip1 (retinitis pigmentosa GTPase regulator interacting protein 1)
- Znhit3 (zinc finger, HIT type 3)
- Rtn4ip1 (reticulon 4 interacting protein 1)
- Mfrp (membrane frizzled-related protein)
- Hspd1 (heat shock protein 1 (chaperonin))
- Chil5 (chitinase-like 5)
- Myoc (myocilin)
- Iqcb1 (IQ calmodulin-binding motif containing 1)
- Becn1 (beclin 1, autophagy related)
- mt-Nd5 (NADH dehydrogenase 5, mitochondrial)
- S100b (S100 protein, beta polypeptide, neural)
- Chil6 (chitinase-like 6)
- Cav1 (caveolin 1, caveolae protein)
- Mmp9 (matrix metallopeptidase 9)
- Tbce (tubulin-specific chaperone E)
- Coq4 (coenzyme Q4)
- Apoh (apolipoprotein H)
- Mecr (mitochondrial trans-2-enoyl-CoA reductase)
- Chil3 (chitinase-like 3)
- Cd59b (CD59b antigen)
- mt-Nd4l (NADH dehydrogenase 4L, mitochondrial)
- Cav2 (caveolin 2)
- Opa3 (optic atrophy 3)
- Rbmx (RNA binding motif protein, X chromosome)
- F5 (coagulation factor V)
- mt-Atp6 (ATP synthase 6, mitochondrial)
- Nos3 (nitric oxide synthase 3, endothelial cell)
- Borcs8 (BLOC-1 related complex subunit 8)
- Chit1 (chitinase 1)
- Cisd2 (CDGSH iron sulfur domain 2)
- Chi3l1 (chitinase 3 like 1)
- Rab3gap1 (RAB3 GTPase activating protein subunit 1)
- Ccl12 (C-C motif chemokine ligand 12)
- Apoe (apolipoprotein E)
- Rdh12 (retinol dehydrogenase 12)
- Tnf (tumor necrosis factor)
- Ccr5 (C-C motif chemokine receptor 5)
- Chp1 (calcineurin-like EF hand protein 1)
- Rbmxl1 (RNA binding motif protein, X-linked like-1)
- Slc1a3 (solute carrier family 1 (glial high affinity glutamate transporter), member 3)
- Sacs (sacsin)
- Cd59a (CD59a antigen)
- mt-Nd6 (NADH dehydrogenase 6, mitochondrial)
- Tuba4a (tubulin, alpha 4A)
- Timm8a1 (translocase of inner mitochondrial membrane 8A1)
- Rpl24 (ribosomal protein L24)
- Gstm3 (glutathione S-transferase, mu 3)
- Apoa4 (apolipoprotein A-IV)
- Nr2f1 (nuclear receptor subfamily 2, group F, member 1)
- Gstm6 (glutathione S-transferase, mu 6)
- Timm8a2 (translocase of inner mitochondrial membrane 8A2)
- Timm8b (translocase of inner mitochondrial membrane 8B)
- C1qtnf5 (C1q and tumor necrosis factor related protein 5)
- Cask (calcium/calmodulin dependent serine protein kinase)
- Dnm1l (dynamin 1-like)
- Kif1c (kinesin family member 1C)
- Ift54 (intraflagellar transport 54)
- Tmem126a (transmembrane protein 126A)
